Organism: Mus musculus
Source: miEAA, GO Annotations indirect mature

microRNAs (16):
mmu-miR-34b-5p, mmu-miR-876-5p, mmu-miR-3572-3p, mmu-miR-709, mmu-miR-9-5p, mmu-miR-1199-5p, mmu-miR-3089-5p, mmu-miR-15a-5p, mmu-miR-669f-3p, mmu-miR-665-3p, mmu-miR-136-5p, mmu-miR-298-5p, mmu-miR-541-5p, mmu-miR-1195, mmu-miR-7b-5p, mmu-miR-132-3p

microRNA set: tubulin complex (GO:0045298)
